Organism: Mus musculus
Source: Alliance of Genome Resources disease annotations
Evidence codes: IEA electronic annotation

Associated genes (22):
- Adar (adenosine deaminase, RNA-specific): implicated via orthology, IEA based on ADAR (Hsa)
- Ccng1 (cyclin G1): marker via orthology, IEA based on CCNG1 (Hsa)
- Cd274 (CD274 antigen): marker via orthology, IEA based on CD274 (Hsa)
- Cdkn2a (cyclin dependent kinase inhibitor 2A): marker via orthology, IEA based on CDKN2A (Hsa)
- Cdkn2b (cyclin dependent kinase inhibitor 2B): marker via orthology, IEA based on CDKN2A (Hsa)
- Egfr (epidermal growth factor receptor): marker via orthology, IEA based on EGFR (Hsa)
- Fgfr3 (fibroblast growth factor receptor 3): implicated via orthology, IEA based on FGFR3 (Hsa)
- Foxp3 (forkhead box P3): implicated via orthology, IEA based on FOXP3 (Hsa)
- Gstm1 (glutathione S-transferase, mu 1): implicated via orthology, IEA based on GSTM1 (Hsa)
- Gstm2 (glutathione S-transferase, mu 2): implicated via orthology, IEA based on GSTM1 (Hsa)
- Gstm3 (glutathione S-transferase, mu 3): implicated via orthology, IEA based on GSTM1 (Hsa)
- Gstm6 (glutathione S-transferase, mu 6): implicated via orthology, IEA based on GSTM1 (Hsa)
- H2-Eb1 (histocompatibility 2, class II antigen E beta): implicated via orthology, IEA based on HLA-DRB1 (Hsa)
- H2-Eb2 (histocompatibility 2, class II antigen E beta2): implicated via orthology, IEA based on HLA-DRB1 (Hsa)
- Il1rl1 (interleukin 1 receptor-like 1): marker via orthology, IEA based on IL1RL1 (Hsa)
- Mir20a (microRNA 20a): marker via orthology, IEA based on MIR20A (Hsa)
- Mthfr (methylenetetrahydrofolate reductase): implicated via orthology, IEA based on MTHFR (Hsa)
- Mx1 (MX dynamin-like GTPase 1): marker via orthology, IEA based on MX1 (Hsa)
- Mx2 (MX dynamin-like GTPase 2): marker via orthology, IEA based on MX1 (Hsa)
- Tlr3 (toll-like receptor 3): marker via orthology, IEA based on TLR3 (Hsa)
- Tlr9 (toll-like receptor 9): marker via orthology, IEA based on TLR9 (Hsa)
- Ube3a (ubiquitin protein ligase E3A): implicated via orthology, IEA based on UBE3A (Hsa)

Further genes annotated to more specific terms (49):
Ifna15, Ptpn11, Il6, Tnf, Ccl20, Ifna4, Ifnab, Cxcr4, Tmc8, Ptpn6, Ctla4, Nlrp1a, Tlr2, H2-Ab1, Ifna6, Cib1, Myd88, Il21, Rhoh, Pdcd1, Il7, Ifna1, Ifna9, Il2, Ncr1,
Ifna2, Klrk1, Tnfrsf18, Tap1, Ifna11, Ifna12, Tmc6, Ifna7, Il12b, Nlrp3, Kir3dl1, Il10, Tlr4, Nlrp1b, Ifna14, Kir3dl2, Ifna5, Il4, Tlr7, Ifna13, Tlr8, Tgfb1, Serpinf1, Ifna16

Disease: Human papillomavirus infectious disease
A viral infectious disease that has material basis in human papillomaviruses, which establish productive infections only in the stratified epithelium of the skin or mucous membranes. These viruses cause warts and sometimes tumors. They are transmitted by sexual contact.
Identifier: DOID:11166
Synonyms: HPV; Papillomavirus Infection; papillomavirus infections; papillomavirus infectious disease
Parent terms: is a DNA Virus Infections; is a Uterine Cervical Neoplasms; is a Tumor Virus Infections
Child terms with annotated genes: recurrent respiratory papillomatosis (12); common wart (1); skin papilloma (45)
